Organism: Homo sapiens
Source: Probes & Drugs

Targets (8):
- FTL (ferritin light chain): biochemical pActivity 4.4
- MAPT (microtubule associated protein tau): biochemical pActivity 5.7
- NPC1 (NPC intracellular cholesterol transporter 1): biochemical pActivity 5.55
- RAB9A (RAB9A, member RAS oncogene family): biochemical pActivity 5.95
- RORC (RAR related orphan receptor C): biochemical pActivity 4.9
- SMN1 (survival of motor neuron 1, telomeric): biochemical pActivity 4.85
- TP53 (tumor protein p53): biochemical pActivity 4.95
- TSHR (thyroid stimulating hormone receptor): biochemical pActivity 4.6

Compound: WAY-654833
